Organism: Homo sapiens
Source: Enrichr library PFOCR Pathways 2023
Set type: genes read from a pathway figure of a published paper
Resource: https://pfocr.wikipathways.org/

Genes (20):
- PGAP1 (post-GPI attachment to proteins inositol deacylase 1)
- PIGS (phosphatidylinositol glycan anchor biosynthesis class S)
- PIGT (phosphatidylinositol glycan anchor biosynthesis class T)
- PIGC (phosphatidylinositol glycan anchor biosynthesis class C)
- PIGYL
- PIGY (phosphatidylinositol glycan anchor biosynthesis class Y)
- PIGL (phosphatidylinositol glycan anchor biosynthesis class L)
- PIGU (phosphatidylinositol glycan anchor biosynthesis class U)
- PIGX (phosphatidylinositol glycan anchor biosynthesis class X)
- PIGM (phosphatidylinositol glycan anchor biosynthesis class M)
- DPM2 (dolichyl-phosphate mannosyltransferase subunit 2, regulatory)
- PIGF (phosphatidylinositol glycan anchor biosynthesis class F)
- PIGK (phosphatidylinositol glycan anchor biosynthesis class K)
- PIGB (phosphatidylinositol glycan anchor biosynthesis class B)
- PIGH (phosphatidylinositol glycan anchor biosynthesis class H)
- PIGV (phosphatidylinositol glycan anchor biosynthesis class V)
- PIGQ (phosphatidylinositol glycan anchor biosynthesis class Q)
- PIGA (phosphatidylinositol glycan anchor biosynthesis class A)
- PIGO (phosphatidylinositol glycan anchor biosynthesis class O)
- PIGW (phosphatidylinositol glycan anchor biosynthesis class W)

Gene set: PMC3591604 F2
Study: PMC3591604
